# L-tryptophan 2,3-dioxygenase activity

Organism: Xenopus tropicalis
Source: Gene Ontology annotations
Aspect: molecular function
Evidence codes: IBA biological aspect of ancestor; IEA electronic annotation; ISS sequence or structural similarity

Catalysis of the reaction: L-tryptophan + O2 = N-formyl-L-kynurenine.

Genes annotated directly (2):
- ido2 (indoleamine 2,3-dioxygenase 2): enables, IBA
- tdo2 (tryptophan 2,3-dioxygenase): enables, IEA; ISS; IBA

Identifier: GO:0004833
Synonyms: indoleamine-pyrrole 2,3-dioxygenase activity; tryptophan 2,3-dioxygenase activity
Parent terms: is a oxidoreductase activity, acting on single donors with incorporation of molecular oxygen, incorporation of two atoms of oxygen
